SAMD14 (Homo sapiens): relations recorded in curated interaction databases

SAMD14 interacts with H3C13 (IntAct) [PMID 30021884]; H3C14 (IntAct) [PMID 30021884]; H3C15 (IntAct) [PMID 30021884]; PTEN (BioGRID) [PMID 18307411]; YWHAZ (BioGRID) [PMID 29530978].